# mesenchymal cell proliferation involved in ureteric bud development

Organism: Rattus norvegicus
Source: Gene Ontology annotations
Aspect: biological process
Evidence codes: ISO sequence orthology

The multiplication or reproduction of cells, resulting in the expansion of a mesenchymal cell population of the ureteric bud, that contributes to ureteric bud development.

Genes annotated directly (2):
- Gpc3 (glypican 3): involved in, ISO
- Bmp2 (bone morphogenetic protein 2): involved in, ISO

Identifier: GO:0072138
Parent terms: is a mesenchymal cell proliferation; is a cell proliferation involved in kidney development; part of ureteric bud development
